Organism: Drosophila melanogaster
Source: FlyEnrichr library GO Cellular Component 2018
Set type: genes annotated to a Gene Ontology cellular component

Genes (195):
ver, lawc, mam, moi, Adf1, Yeti, CrebA, His2Av, Df31, REG, sktl, D1, Chd1, SMC1, fkh, Hsp83, trx, Pp1-87B, Lpt, spt4, Fcp1, Spt6, CycG, z, Gug,
Sry-delta, E(Pc), Atxn7, Xpd, polybromo, peb, Cp190, sens, Gcn5, Nipped-A, Lhr, Lint-1, ADD1, Spt5, Hrb87F, mod(mdg4), Asciz, Mlf, Pep, Tip60, Trl, l(3)mbt, trr, corto, Polr2C,
BEAF-32, msl-3, Iswi, Dref, Psc, Parp1, egg, tHMG2, D12, Hmt4-20, nej, ash2, Dp1, Sin3A, NSD, Ada3, Hsf, bur, Phf7, CG8677, Elba2, Eip93F, Bap170, vig, MBD-R2,
kto, Mhc, Chro, pita, lolal, Spps, akirin, Su(H), SuUR, HP1c, su(sable), tou, Hrb98DE, Su(var)3-9, Pof, Ndf, mip130, ttk, vig2, Skel, mip120, e(y)3, Sbf, Myb, nsl1,
CycT, Trf, Polr2A, HP6, wapl, Set1, His3, Su(var)2-10, Moe, Caf1-55, Ada2b, su(Hw), Polr2D, Nipped-B, Charon, mle, ZIPIC, TH1, CtBP, sqd, Usp7, woc, HP4, cnc, pds5,
MBD-like, Rif1, G9a, Atf-2, dany, scf, Su(var)2-HP2, Nup50, abo, Hmr, pzg, CG31917, Cdk12, ebi, Su(Tpl), Rpt1, Sec13, B52, east, Hcs, Su(var)205, Set8, mof, Sry-beta, Scm,
Hel25E, Cdk9, RpL11, pho, Dsp1, Rm62, Top1, Nup98-96, esc, sage, jumu, Trf2, Su(var)3-7, EcR, Topors, HDAC1, Mi-2, MED26, usp, JIL-1, ash1, lin-52, Nlp, Ubi-p5E, Ino80,
Utx, Sse, Smr, MEP-1, asf1, tHMG1, upSET, uri, Marcal1, Rcd5, stwl, Deaf1, Keap1, XNP, vtd, piwi, bab2, Tctp, EloC, Jarid2

Set: polytene chromosome (GO:0005700)
